Organism: Mus musculus
Source: CellMarker 2.0
Tissue: Soft palate
Condition: normal

Marker genes (2):
- Stmn2 (stathmin-like 2): experiment (PMID 33482080)
- Tubb3 (tubulin, beta 3 class III): experiment (PMID 33482080)

Cell type: Neuron, Soft palate
Cell Ontology: CL:0000540
Papers: Runx2-Twist1 interaction coordinates cranial neural crest guidance of soft palate myogenesis. eLife 2021 (PMID 33482080)
